Pathway: PID_VEGFR1_PATHWAY
Species: Rattus norvegicus
Database: MSigDB C2, Enrichment Map gene sets
Note: members projected from human orthologs

Genes (24):
Shc2 Nck1 Cav1 Prkcb Flt1 Vegfa Cd2ap Mapk1 Nrp1 Ptpn11 Mapk3 Nrp2 Pdpk1 Akt1 Prkaca Cbl Prkca Hsp90aa1 Rasa1 Nos3 Pik3r1 Hif1a Plcg1 Pgf
